# Clofibric Acid

Organism: Homo sapiens
Source: Harmonizome dataset CTD Gene-Chemical Interactions
Set type: chemical
Association: gene-chemical associations by manual literature curation
Measurement: association by literature curation

A monocarboxylic acid that is isobutyric acid substituted at position 2 by a p-chlorophenoxy group. It is a metabolite of the drug clofibrate. (Chemical Entities of Biological Interest Ontology, CHEBI_34648)

Genes (19):
SERPINE1, UGT2B7, APOB, CYP2A6, UGT1A10, PPARD, AHR, ABCC2, PPARG, UGT1A7, RXRA, ABCB4, PPARA, CYP2C8, ACOX1, UGT1A8, APOE, CYP3A4, UGT1A3

Link: http://ctdbase.org/detail.go?type=chem&acc=D002995
